Phenotype: Skin fragility with non-scarring blistering
Species: Homo sapiens
Database: Human Phenotype Ontology gene annotations
Identifier: HP:0007585
Parent terms: is a Fragile skin

Genes with this phenotype in their diseases (4):
- ITGB4 (integrin subunit beta 4): Epidermolysis bullosa simplex with pyloric atresia (ORPHA:158684, frequent)
- KRT14 (keratin 14): Epidermolysis bullosa simplex with mottled pigmentation (ORPHA:79397, very frequent); Autosomal dominant generalized epidermolysis bullosa simplex, intermediate form (ORPHA:79399, very frequent); Localized epidermolysis bullosa simplex (ORPHA:79400, very frequent)
- KRT5 (keratin 5): Epidermolysis bullosa simplex with circinate migratory erythema (ORPHA:158681, frequent); Epidermolysis bullosa simplex with mottled pigmentation (ORPHA:79397, very frequent); Autosomal dominant generalized epidermolysis bullosa simplex, intermediate form (ORPHA:79399, very frequent); 1 more
- PLEC (plectin): epidermolysis bullosa simplex 5A, Ogna type (OMIM:131950); Epidermolysis bullosa simplex with pyloric atresia (ORPHA:158684, frequent)
